GO0050766 positive regulation of phagocytosis
Homo sapiens, miEAA, miRWalk GO mature

microRNAs (18):
hsa-miR-1-3p, hsa-miR-122-5p, hsa-miR-124-3p, hsa-miR-126-3p, hsa-miR-128-3p, hsa-miR-149-5p, hsa-miR-16-5p, hsa-miR-181c-5p, hsa-miR-21-5p, hsa-miR-221-3p, hsa-miR-26b-5p, hsa-miR-320a-3p, hsa-miR-335-5p, hsa-miR-423-3p, hsa-miR-505-3p, hsa-miR-744-5p, hsa-miR-940, hsa-miR-98-5p
